Gene set: ZSCAN16 human tf ARCHS4 coexpression
Species: Homo sapiens
Database: Enrichr library ARCHS4 TFs Coexp
Set type: genes whose expression correlates most with the named gene across public RNA-seq samples
Resource: http://amp.pharm.mssm.edu/archs4

Genes (299):
RP3-417G15.1, SPACDR, RWDD4, RPL30P14, UTP6, GORAB, NPM1P24, ILF2P1, AC008850.3, HMGB1, ZNF280B, RP11-294C11.5, VN1R82P, DHRS4L1, ZNF138, GDAP1, HLA-U, SPESP1, AP3S1, EIF1B, RPL24P4, RPS24P7, RPL7P56, C1orf74, MLLT11,
CKLF-CMTM1, FTH1P22, RPS3AP41, WBP2NL, SOX11, RPL6, COX6A1P3, SMIM29, RPS11P5, ATP5PF, PHF20, RP11-408P14.1, ANXA2P3, SRP14, MEX3A, SERPINB7, RP11-169L17.3, CIAO2B, TOMM6, WASHC3, BPTF, DSN1, ABHD17B, AC025750.5, RP11-640M9.4,
C1orf162, RPL7AP28, AFAP1L2, USP47, PPP1R12A, GSTA4, RP3-408N23.4, RD3, RP11-458F8.3, NDUFA12, CTLA4, ATP1A4, RP11-114G11.3, GTF3C6, NIFKP3, STIP1P3, KAT6B, RPS13P2, AC104306.1, CCDC62, RP11-537I16.2, TRAJ33, RPL5P17, CIAO2A, TRAV25,
RP11-259P15.4, KRTCAP2, RPL18AP16, SNX29, ST13P15, HSPE1P8, RPS20P10, KMT2E, AC018738.2, RP11-883G10.1, NPM1P18, RPL21P111, RSBN1, CFAP418, MRPS17, EIF4EP5, RPL23AP34, PCED1B, AC138744.2, RP11-446E24.4, SNRPF, CCZ1B, STON1-GTF2A1L, HSDL1, DNTT,
FRMD7, GTPBP8, RP11-288G3.3, RNF5, NPM1P6, AC073264.10, SUMO2, HMGB1P35, HSPB1P2, TMEM218, BBS12, RP11-462B18.1, PARGP1, BEAN1, PGAM1P5, AP000568.2, NIT1, AC107983.4, MARCHF5, VPS72, ENTPD4, COX6B1, MAIP1, DHRS1, NDUFB4P2,
RPL9P3, TRBJ1-3, PGK1P2, ALKAL2, MAT2B, ZNF606, RNF126, PPP5D1P, NBPF2P, TTC32, ZNF180, RPL23AP17, ARMC8, PYURF, RP11-211A18.1, PTGER2, RBBP4P1, RPL21P33, CCDC90B, LDHC, HDAC2, SRSF4, NFIL3, RP11-73E6.2, KDM5B,
CTB-50E14.5, RP11-313J2.1, RPL7P25, RP11-697E2.9, RPS7P4, RP11-366I13.3, BAZ2B, IVNS1ABP, OR10AE1P, TMA16, LAMTOR2, RPL13P2, TRAPPC2B, FNBP1L, UQCR10, TPRKB, SLC25A3P2, NF1P10, APOBEC3C, ARID4A, CDIN1, MRPS18C, NUP54, HMGB1P45, ZNF850,
HUS1, AC000081.2, BTF3L4, RPL23AP83, RPL12P38, CENPS-CORT, RP11-360D2.2, CTD-2207L17.1, PPIAP9, KLRC2, DCAF13, JPT1, PSPHP1, RP11-81H14.3, ABHD14B, PGBD4P1, C19orf53, SRP9, CTC-554D6.1, RP11-697E2.12, B3GNT2, RP11-77O7.1, MRPL50, HLA-DRB7, CRMP1,
BCLAF1P2, RP11-524O24.2, DDTL, PRICKLE4, ACTR10, RP11-350O14.18, CTD-2301A4.1, RP11-302B13.1, RPL6P25, AC108039.1, KLHL7, TMEM128, ISCU, MPHOSPH6, SHLD2P1, HAUS1, ZNF195, NAT9, DENND10P1, EI24P2, RP11-516A11.1, MLLT10P2, SMARCE1, ETFBKMT, MORF4L1,
LNX2, SLC26A8, PAIP2, TXNDC17, NPM1P39, MAN1C1, BRI3BPP1, CTD-2036J7.1, NUB1, H3-3A, ZNF585A, MRPL22, TIA1, AKIP1, MEIG1, DNAAF2, PCDHB2, SREK1IP1, RPL34P21, SIRAL1, MYL12BP3, SNRPE, LCMT1, CARINH, SS18L2,
LRRC8E, PIGY, KBTBD3, ST13P19, PARG, LUZP6, RP11-49K24.5, MED6, CD160, LEPROTL1, RP11-330L19.2, NARF, STMN1, SATL1, SPC24, RPL23AP69, RP11-452N17.1, COMMD3, HNRNPA1P32, PSIP1, ZNF738, RWDD3, RP11-366M4.15, RP11-94D20.1, CTD-2349P21.1,
LAMB4, RP11-402J7.2, SCAI, RPL10P5, MRPL34, CCNHP1, HMGN2P7, HNRNPDL, WDFY1, RSPH10B, LMNTD1, TOP6BL, TTC1, FLT3LG, PSMB6, MRPS18B, CD200, ABC7-42391500H16.4, MINPP1, ZNF274, TPT1P6, VRK1, RPL3P2, RP11-486A14.1
